Transcription factor: MAC1 (Mac1p)
Species: Saccharomyces cerevisiae
Database: TFLink, small-scale evidence

Targets (11):
- HNM1 (Hnm1p): chromatin immunoprecipitation array,chromatin immunoprecipitation assay,northern blot,nuclease assay,tag visualisation by enzyme assay [Yeastract]; PMID 9188496, 23959798, 10922376, 12399584, 30689022, 20670216 and 8 more
- ZRT2 (low-affinity Zn(2+) transporter ZRT2): nuclease assay [Yeastract]; PMID 10922376, 24170807
- FRE7 (putative ferric-chelate reductase): array technology/partial DNA sequence identification by hybridization,chromatin immunoprecipitation array,quantitative reverse transcription pcr,tag visualisation by enzyme assay [Yeastract]; PMID 10922376, 12399584, 15343339, 25423296, 9726978, 24170807
- CTR1 (high-affinity Cu transporter CTR1): chromatin immunoprecipitation array,chromatin immunoprecipitation assay,northern blot,nuclease assay,tag visualisation by enzyme assay [Yeastract]; PMID 9188496, 23959798, 10922376, 12399584, 30689022, 20670216 and 6 more
- REE1 (Ree1p): array technology/partial DNA sequence identification by hybridization,chromatin immunoprecipitation array,quantitative reverse transcription pcr [Yeastract]; PMID 10922376, 25423296, 12399584, 24170807
- CUP1-1 (metallothionein CUP1-1): nuclease assay [Yeastract]; PMID 16278453, 24170807
- CTT1 (catalase T): northern blot [Yeastract]; PMID 8262047, 24170807
- FRE1 (ferric/cupric-chelate reductase): array technology/partial DNA sequence identification by hybridization,chromatin immunoprecipitation array,chromatin immunoprecipitation assay,northern blot,nuclease assay [Yeastract]; PMID 9188496, 10922376, 8262047, 12399584, 15343339, 25423296 and 5 more
- CTR2 (low-affinity Cu transporter): chromatin immunoprecipitation assay,reverse transcription pcr [Yeastract]; PMID 24170807, 22445756, 22683637
- ZRT1 (high-affinity Zn(2+) transporter ZRT1): nuclease assay [Yeastract]; PMID 10922376, 24170807
- CTR3 (high-affinity Cu transporter CTR3): array technology/partial DNA sequence identification by hybridization,chromatin immunoprecipitation assay,footprinting,tag visualisation by enzyme assay [Yeastract]; PMID 9188496, 10922376, 16278453, 24170807, 18977757
